Organism: Homo sapiens
Source: Harmonizome
Statements describing functions of genes distilled from biomedical publications

FGF2, VEGFA (gravity)
DKK1, SOST (buchem)
DKKL1, HBEGF, HR, SOSTDC1, VDR (hairless)
DLD, DLST (dihydrolipoamide; A dithiol that has formula C8H17NOS2. (Chemical Entities of Biological Interest Ontology, CHEBI_17694))
CAPRIN1, RHOA, ST14 (hr1)
BGLAP, PLOD2 (pyridinoline)
CDKN1A, CXCR4, MIR302A, MIR302B, MIR302C (mir302a)
APOC1, CPB2, MTHFR, TMPRSS13 (hpai)
CYP17A1, LY6D (e48)
AGTR2, AKT1, CNKSR1, EFNB1, MAPK8, RAF1 (cnk1)
C3, C3AR1, C5AR1, CFB, CFH, CFP (properdin)
EGFR, NOTCH4 (p0619)
CLTC, EDN1, F3, FEZ1, SYK, VWF (stx)
FOXL2, PISRT1 (epicanthus; A fold of skin starting above the medial aspect of the upper eyelid and arching downward to cover, pass in front of and lateral to the medial canthus. (Human Phenotype Ontology, HP_0000286))
SLC8A1, TNNI3 (levosimendan)
CTAG1B, MAGEA3, MAGEA4 (p0672)
RMRP, SMARCAL1 (schimke)
BCYRN1, SETX, XRN2 (senataxin)
PHB1, PHB2, TP53, TP53I3 (pig3)
EDN1, SCN8A (percussion)
BCL2, BDNF, BRAF, CD14, CDKN1A, ST8SIA1 (nonexposed)
CRB1, DCN, F2RL1, FGFR2 (thickened)
ACE, CXCL12 (captopril; A L-proline derivative in which L-proline is substituted on nitrogen with a (2S)-2-methyl-3-sulfanylpropanoyl group. It is used as an anti-hypertensive ACE inhibitor drug. (Chemical Entities of Biological Interest Ontology, CHEBI_3380))
MIR205, MIR21 (mir2055p)
CCM2, PDCD10 (mgc4607)
CKAP4, SAMHD1 (s541y)
GALT, LIM2, MAPT, MYH6, PAX6, PSEN1 (presenile)
APP, PSEN1 (e280a)
ABL1, BIN1, EGFR, RAB5A, RIN1, STAM2 (rin1; Ras and Rab interactor 1.  (NCBI Entrez Gene Database, 9610))
MSRA, MSRB2 (shafts)

Collection: GeneRIF Biological Term Annotations
